retina development in camera-type eye
Xenopus tropicalis, Gene Ontology annotations

The process whose specific outcome is the progression of the retina over time, from its formation to the mature structure. The retina is the innermost layer or coating at the back of the eyeball, which is sensitive to light and in which the optic nerve terminates.

Identifier: GO:0060041
Synonyms: retina development in camera-style eye
Parent terms: is a animal gross anatomical part developmental process; part of camera-type eye development
Child terms with annotated genes: retinal pigment epithelium development (1); neural retina development (9); retina morphogenesis in camera-type eye (9); retina vasculature development in camera-type eye (1)
Aspect: biological process
Evidence codes: IBA biological aspect of ancestor; IEA electronic annotation

Genes annotated directly (1):
- dcx (doublecortin): acts upstream of or within, IEA

Genes annotated directly: involved in, IBA (8):
- cnga3 (cyclic nucleotide gated channel alpha 3)
- pax6 (paired box 6)
- pax6l (paired box 6 like)
- pde6a (phosphodiesterase 6A)
- pde6b (phosphodiesterase 6B)
- rd3 (retinal degeneration 3, GUCY2D regulator)
- rp1l1 (retinitis pigmentosa 1 like 1)
- saxo6 (stabilizer of axonemal microtubules 6)

Further genes annotated to more specific terms (12):
- atoh7 (atonal bHLH transcription factor 7)
- cldn19 (claudin 19)
- fzd4 (frizzled class receptor 4)
- prom1 (prominin 1)
- prox1 (prospero homeobox 1)
- rdh13 (retinol dehydrogenase 13 (all-trans/9-cis))
- reep6 (receptor accessory protein 6)
- rpgrip1 (RPGR interacting protein 1)
- rpgrip1l (RPGRIP1-like)
- rs1 (retinoschisin 1)
- ush1c (USH1 protein network component harmonin)
- xirp1 (xin actin binding repeat containing 1)
